Organism: Mus musculus
Source: Alliance of Genome Resources curated wild-type expression
Aspect: anatomical structure

Genes expressed here (1):
- Psap (prosaposin): (TS28, RNA in situ) PMID:7992842

Further genes annotated to more specific terms (23):
- Reg3b (regenerating islet-derived 3 beta)
- Krt19 (keratin 19)
- Stau1 (staufen double-stranded RNA binding protein 1)
- Rbm8a2 (RNA binding motif protein 8A2)
- Tjp1 (tight junction protein 1)
- Malrd1 (MAM and LDL receptor class A domain containing 1)
- Ctnnb1 (catenin beta 1)
- Ocln (occludin)
- Mki67 (antigen identified by monoclonal antibody Ki 67)
- Fgfr2 (fibroblast growth factor receptor 2)
- Ptprh (protein tyrosine phosphatase receptor type H)
- Dsc2 (desmocollin 2)
- Pls1 (plastin 1 (I-isoform))
- Ezr (ezrin)
- Sst (somatostatin)
- Bco1 (beta-carotene oxygenase 1)
- Isl1 (ISL1 transcription factor, LIM/homeodomain)
- Atp1b1 (ATPase, Na+/K+ transporting, beta 1 polypeptide)
- Asah2 (N-acylsphingosine amidohydrolase 2)
- Cdh1 (cadherin 1)
- Apob (apolipoprotein B)
- Nherf1 (NHERF family PDZ scaffold protein 1)
- Reg3g (regenerating islet-derived 3 gamma)

Structure: jejunum mucosa
Identifier: EMAPA:27109
Parent terms: is a small intestine mucosa; part of jejunum
Child terms with annotated genes: jejunum epithelium (24)
